Organism: Homo sapiens
Source: GenCC gene-disease validity submissions

Genes (1):
- PSAP (prosaposin): definitive (autosomal recessive, ClinGen) PMID:1371116 PMID:2842863; strong (autosomal recessive, Genomics England PanelApp); strong (autosomal recessive, Labcorp Genetics (formerly Invitae)) PMID:11309366 PMID:19267410; supportive (autosomal recessive, Orphanet) PMID:1371116; 1 more

Disease: combined PSAP deficiency
Identifier: MONDO:0012719
